microRNA set: hsa-mir-4720
Species: Homo sapiens
Database: miEAA, NPInter mature

microRNAs (1):
- hsa-miR-106a-3p
